# Midbrain, Pancreas

Organism: Homo sapiens
Source: singleCellBase
Tissue: Pancreas

Markers, PMID 32579880 (1):
- FOXA2 (forkhead box A2)

Papers: A Human Pluripotent Stem Cell-based Platform to Study SARS-CoV-2 Tropism and Model Virus Infection in Human Cells and Organoids
